Organism: Homo sapiens
Source: Enrichr library Enrichr Users Contributed Lists 2020
Set type: gene lists contributed by users
Resource: https://maayanlab.cloud/Enrichr

Genes (38):
ABCA8, ADGRF5, ADRA1B, ALPK2, ANGPT1, APCDD1, CAP2, CCDC80, CD24, CDH18, CDH6, CEMIP, CNTNAP2, COL3A1, CRISP3, CUX2, CYP39A1, DPT, ENPP1, EPHB6, FZD8, ITGA11, ITGBL1, KCNB1, NEDD9,
NEURL1B, OLFML3, PTGS1, PTN, PTPRQ, RCAN2, SEMA5A, SEMA6D, SERPINF1, SVEP1, TNFRSF13C, TRABD2B, VEGFD

Gene list: genes up-regulated in sum159 cells stably overexpessing Aldh4A gene compare to control sum159 cvells
